PARP9
Homo sapiens, miEAA, miRTarBase mature

microRNAs (2):
- hsa-miR-21-5p
- hsa-miR-124-3p
